# increased fetal cardiomyocyte size

Organism: Mus musculus
Source: Mouse Genome Informatics, Mammalian Phenotype annotations of single-gene genotypes

increased size of the fetal and neonatal heart cells that undergo proliferation and are not yet terminally differentiated into binucleate or multinucleate cardiac myocytes

Genes whose perturbation gives this phenotype (6):
- Fam120b (family with sequence similarity 120, member B): Fam120b<em1Qqlg>/Fam120b<em1Qqlg> PMID:34339838
- Myh10 (myosin, heavy polypeptide 10, non-muscle): Myh10<tm2Rsad>/Myh10<tm2Rsad> PMID:9356462; Myh10<tm2Rsad>/Myh10<tm2Rsad> PMID:12893741; Myh10<tm6(Myh9/GFP)Rsad>/Myh10<tm6(Myh9/GFP)Rsad> PMID:17519229
- Foxm1 (forkhead box M1): Foxm1<tm1.1Rhc>/Foxm1<tm1.1Rhc> PMID:17366632
- Gas2l3 (growth arrest-specific 2 like 3): Gas2l3<tm1d(EUCOMM)Hmgu>/Gas2l3<tm1d(EUCOMM)Hmgu> PMID:28698371
- Pepd (peptidase D): Pepd<dal>/Pepd<dal> PMID:21472842
- Speg (SPEG complex locus): Speg<tm1Mkap>/Speg<tm1Mkap> PMID:19118250

Identifier: MP:0031609
Synonyms: enlarged fetal cardiomyocyte; enlarged foetal cardiomyocyte; fetal cardiomyocyte hypertrophy; foetal cardiomyocyte hypertrophy; increased foetal cardiomyocyte size
Parent terms: is a abnormal fetal cardiomyocyte morphology
